Organism: Drosophila melanogaster
Source: Alliance of Genome Resources disease annotations
Evidence codes: IEA electronic annotation

Associated genes (1):
- Ric (Ras-related protein interacting with calmodulin): implicated via orthology, IEA based on RIT1 (Hsa), Rit1 (Mmu)

Disease: Noonan syndrome 8
A Noonan syndrome that has material basis in caused by heterozygous mutation in the RIT1 gene on chromosome 1q22.
Identifier: DOID:0060586
Synonyms: NS8; RIT1-RELATED CONDITION
Parent terms: is a autosomal dominant disease; is a Noonan syndrome
